Organism: Caenorhabditis elegans
Source: Gene Ontology annotations
Aspect: molecular function
Evidence codes: IEA electronic annotation; ISS sequence or structural similarity

Genes annotated directly (2):
- agr-1 (Agrin): enables, IEA
- dgn-1 (Dystroglycan 1): enables, ISS PMID:16611689

GO term: laminin binding
Binding to a laminin, a major glycoprotein constituent of the basement membrane of cells.
Identifier: GO:0043236
Parent terms: is a protein binding; is a extracellular matrix binding
